# HIVEP2 (HIVEP zinc finger 2)

Organism: Homo sapiens
Source: ChEA3 tissue library, skin
Content: genes co-expressed with the factor in samples of this tissue

Co-expressed genes (299):
HIVEP1, SERTAD2, NFKB1, AFF4, ARHGEF12, AMPD3, TNFAIP3, TAOK1, WNK1, TRIP12, EP300, KAT6A, RAPH1, SPEN, SH3GLB1, CXCL2, MED13, MED13L, FMNL3, MEF2A, ATXN7, SIK3, ARHGAP21, PICALM, MICAL2,
WDFY3, KLF3, ITSN2, AKAP13, SETD7, OTUD4, SAMD4A, STRN, ARHGAP32, PCNX1, CYLD, MYCBP2, N4BP1, UTRN, IRAK2, KDM7A, PLXDC2, KIAA1217, TMEM131, SLK, FAT1, MACF1, PRRC2C, IRF1, BHLHE40,
ELF1, MTSS1, CTNND1, SACK1B, IQGAP1, AIG1P1, AKAP11, LNPEP, GATAD2B, TET2, KDM1B, NOTCH2, RCOR1, GSK3B, ABCA12, NFKBIA, NIPBL, ATP11B, PAX8, ATF7, ANO6, GAREM1, ANKRD17, SOS1, CRYBG1,
HECTD1, CLASP1, DICER1, REL, KTN1, NAP1L4P1, VPS13D, RANBP2, SP1, FGD6, TAB2, TRAF3, CHD2, TRAPPC10, NCKAP1, CAST, ESYT2, MARF1, KLF7, PATL1, ZC3H12A, PRRX1, JAK1, NIBAN1, ETS1,
BAZ1A, ZZEF1, NFAT5, CEP350, SIK2, ASH1L, CLIP1, ASXL2, NCOR1, ARHGAP35, RALGAPB, RP13-672B3.5, MTAPP2, ADAM17, CTD-2036J7.1, DSP, DIP2B, HIVEP3, NOTCH2NLA, CDK12, MAST4, METTL21AP1, WAC, AHR, EFCAB14,
ERAP1, LRRC15, GOLGA4, ITGAV, PAFAH1B1, WAPL, C2CD2, ANKLE2, WASF2, NUTF2P5, LATS1, PCDHGC4, NDEL1, IFNAR2, HUWE1, PTPN21, BRAF, RPS6KA3, CXCL3, SMG1, GCSAM, CCSER2, PTPRE, ABI3BP, ARHGAP10,
MBNL3, BMP2K, EIF4G2, CTTNBP2NL, SYNE2, SETX, KMT2A, RP11-767L7.2, MARCKSL1P1, TCF20, RP5-1163L11.2, BLTP1, RAP1A, OGFRL1, RIPK1, AHNAK, ANKHD1, AP1G1, RNF169, GAB1, UBE2H, SMURF1, PIK3R1, MEF2D, TCP11L2,
NCOA6, TP63, RUNX1, DST, ELF4, FNDC3B, WASL, GOLGB1, DSG3, PDS5A, TBC1D2B, GIGYF2, KMT2D, DSC3, MPEG1, MAP4K4, LRBA, ATXN1L, PRKCH, FRMD6, COBLL1, PTBP3, CRYBG3, DENND2C, FRMD4B,
RP11-193I22.2, PDHA1P1, USP24, ARFGEF2, ELK4, HGSNAT, FAT2, NBPF10, MXRA5, AHNAK2, SLC22A23, TNIP1, LRRFIP1, ZNF609, SLAIN2, AC021106.1, DSC1, CFLAR, ATP10D, CSF1R, MAP3K2, MBNL1, GPR68, RANBP9, EHF,
SLC25A43, HERC1, GCOM1, KDM2A, SETD2, KLF13, NCOA3, KLHL11, BIRC3, USP36, PEAK1, BMPR2, DYNC1H1, PPP1R12B, RC3H2, KDM3A, AGFG1, SPAG9, USP12, RIC1, ZFYVE9, BPNT2, DDX6, RAPGEF5, NRIP1,
WDR26, INO80, ARHGAP31, ACVR1B, RELB, DDI2, PRDM2, MTMR3, KIF1B, NR3C1, ITPR1, MCL1, RNF152, CLEC16A, SPG11, ZC3H12C, CXCL1, LDLRAD4, GIT2, TNF, CREB3L2, PDLIM5, LRRC8C, CA12, PATJ,
AVL9, MYO1B, LUZP1, RLF, RAB23, RP11-136F16.2, SLAMF8, GJB2, HTT, MTUS1, ZNF267, AC096921.2, ATP2A2, EEIG1, SCAF4, WDFY2, MAML2, APBB2, FRYL, RP11-155N3.4, ZNF41, RP11-322D14.1, ARHGEF34P, FILIP1L
